Organism: Mus musculus
Source: Enrichr library MGI Mammalian Phenotype 2017
Set type: genes associated with a phenotype

Genes (49):
a, Afmid, Aldh1b1, Aqp7, Atf3, Bglap, Brd2, Cacna1d, Clock, Csf2, Cyb5r4, E2f1, Ehd4, Eif2ak3, Elovl6, Fstl3, Gcgr, Glis3, Hhip, Hipk3, Hmga1, Hnf1a, Hprt1, Il3, INS,
Invs, Isl1, Mafa, Lep, Lepr, Gck, Mir375, Mnx1, Nkx2-2, Onecut1, Pax4, Pbx1, Pcsk2, Pdx1, Pparg, Prlr, Rps6, Scg5, Sgms1, Slc2a2, Tgfbi, Thra, Tlr3, Unc13a

Set: MP:0005215 abnormal pancreatic islet morphology
